Organism: Schizosaccharomyces pombe
Source: Gene Ontology annotations
Aspect: biological process
Evidence codes: IBA biological aspect of ancestor; IMP mutant phenotype; ISO sequence orthology

Genes annotated directly (2):
- imp1 (importin alpha family nuclear import signal receptor adaptor Imp1): involved in, IMP PMID:25963819; IBA
- nup184 (nucleoporin Nup184): involved in, ISO

Genes annotated directly: involved in, IBA (4):
nup40, nup44, cut15, nup60

GO term: NLS-bearing protein import into nucleus
The directed movement of a protein bearing a nuclear localization signal (NLS) from the cytoplasm into the nucleus, across the nuclear envelope.
Identifier: GO:0006607
Synonyms: NLS-bearing substrate import into cell nucleus; NLS-bearing substrate import into nucleus; NLS-bearing substrate transport from cytoplasm to nucleus; NLS-bearing substrate-nucleus import
Parent terms: is a protein import into nucleus
